Gene set: TPTE2
Species: Homo sapiens
Database: Enrichr library BioPlex 2017
Set type: proteins that physically interact with the named protein or belong to its complex
Resource: http://bioplex.hms.harvard.edu/

Genes (21):
RHBDD1, STRN4, SH3GL1, HAUS1, CDK5RAP3, TRIM37, PKD2, UBB, STRN3, TFIP11, DIAPH3, KIAA0232, HERC1, KIFBP, CEP44, IFFO1, NUP133, DNAJB5, ITPRID2, RMND1, TEDC1
